Gene list: BL2787 (PSMC5)
Species: Homo sapiens
Database: Harmonizome dataset NURSA Protein Complexes
Set type: protein complex
Association: protein-protein complex associations by identification of protein in complex recovered using IP-MS
Measurement: protein complex by immuno-precipitation followed by mass spectrometry

Genes (176):
IQGAP1, RPL30, RBM39, SUB1, NACC1, CAPZB, RUVBL1, TRIP13, JUP, HSPB1, ANXA2, PSMD1, FASN, RFC4, PSMD2, HNRNPA1, DDX17, MTA2, GATAD2A, RPS14, CSTA, PAAF1, RPL11, BABAM2, PSMD3,
RPS25, HNRNPM, ENO1, TARDBP, RPS16, NDRG1, HSPA1L, MYL6, FABP5, RPL23, KIF23, RPS23, STAT3, TKT, MARS1, RPL31, ACTB, RPL12, TRIM25, HNRNPK, AFG2A, HSPA8, PSMC2, CCAR2, CCDC25,
CALML5, GAPDH, EEF1A1, RPS13, XPO1, FHL3, PSMD12, LGALS7, CFL1, DDX3Y, RUVBL2, NIBAN2, API5, SRP68, RPS18, PHGDH, EIF5AL1, LYZ, PSMD5, TUBA4A, RPL14, RPL35, LDHB, RPLP0, ECI2,
HSPA5, PCBP2, DCD, RPL10A, U2AF1, CHD4, ANXA5, PSMD4, GATAD2B, DHX9, C4B, U2AF2, HRNR, NPM1, SNRPD3, PGK1, RPLP2, RPS4X, DSP, HSP90B1, KHDRBS1, H1-3, HSP90AA1, RPL27, KPNB1,
H2AC8, PSMD10, AHSA1, TTN, RPS19, BPIFA1, RPL22, EEF1D, RPL8, PCBP1, ACTC1, PPIB, NUMA1, KARS1, PSMC1, TBC1D2, PSMC5, PSMC4, PPIA, PSMD14, EEF1E1, PSMC6, HSPA1B, H1-1, S100A9,
MATR3, RSF1, MYH9, HNRNPR, ELOB, PRDX1, PSMC3, PTBP1, LOC283440, VIM, MYL12A, PSMD11, RPS8, HSPA9, PSMD13, SRP14, PSMD7, EIF4E2, RPS27A, ANXA1, RPL34, DDX5, H2BC10, RPL3, PSMD8,
RARS1, EEF1A2, RPL7, NUCLEOLIN, CCT8, RACGAP1, TOP2B, DDB1, KPRP, ALDOA, RBBP4, RPL23A, PSMD6, TUBA3E, PARP1, TUBA1B, RPS7, POU6F2, LDHA, UIMC1, HNRNPU, RPL7A, S100A7, TUBB, LMNA,
HSP90AB1
